Organism: Mus musculus
Source: miEAA, miRTarBase mature

microRNAs (1):
mmu-miR-19b-3p

microRNA set: Shank1
